Organism: Mus musculus
Source: Enrichr library MGI Mammalian Phenotype 2017
Set type: genes associated with a phenotype

Genes (62):
Adgra2 Aggf1 Alkbh1 Alpl Ankrd17 Por C1galt1 Ccm2 Cep41 Clec1b Col18a1 Col1a1 Col4a1 Commd9 Crebbp Erg F2 Fbln1 Fbxw7 Fermt3 Fli1 Foxc1 Foxc2 G3bp1 Gldc
Glrx3 Grip1 Hdac8 Hspg2 Itga7 Jag1 Jam3 Kdm2b Lamc1 Lemd2 Ndufs4 Pcnt Pdgfrb Plod3 Pnpla6 Proc Pros1 Psen1 Ptpn9 Runx1 Sec23a Serpinc1 Slc23a2 Socs7 Sufu
Syk Tek Tfpi Tgfb1 Tmsb4x Tnfrsf21 Trp73 Tulp3 Vkorc1 Wasf2 Wnk1 Zfp385a

Gene list: MP:0001915 intracranial hemorrhage
